Organism: Bos taurus
Source: Gene Ontology annotations
Aspect: biological process
Evidence codes: IBA biological aspect of ancestor; IEA electronic annotation; ISS sequence or structural similarity

Genes annotated directly (7):
- AAMDC (adipogenesis associated Mth938 domain containing): involved in, IBA
- ADIG (adipogenin): involved in, ISS PMID:15567149
- ZC3H12A (zinc finger CCCH-type containing 12A): involved in, ISS; IEA
- MEDAG (mesenteric estrogen dependent adipogenesis): involved in, ISS; IEA
- CEBPB (CCAAT enhancer binding protein beta): involved in, IEA; ISS
- ZFP36 (ZFP36 ring finger protein): involved in, IEA; ISS
- CMKLR1 (chemerin chemokine-like receptor 1): involved in, ISS; IEA

Genes annotated directly: involved in, IEA (7):
AKT1 ASXL2 LRP5 NOCT SYAP1 TMEM64 WDFY2

Genes annotated directly: involved in, ISS (4):
CREB1, CREBL2, RARRES2, XBP1

Further genes annotated to more specific terms (11):
A0AAA9SF07 PIM1 METRNL BMP7 RREB1 PTGS2 VSTM2A CBX4 NAPEPLD SIX1 TFE3

GO term: positive regulation of fat cell differentiation
Any process that activates or increases the frequency, rate or extent of adipocyte differentiation.
Identifier: GO:0045600
Synonyms: positive regulation of adipocyte cell differentiation; positive regulation of adipocyte differentiation; up regulation of fat cell differentiation; up-regulation of fat cell differentiation; upregulation of fat cell differentiation
Parent terms: is a positive regulation of cell differentiation; is a regulation of fat cell differentiation
Regulates: positively regulates fat cell differentiation
Child terms with annotated genes: positive regulation of brown fat cell differentiation (11)
